keratoconus
Homo sapiens, Harmonizome dataset GeneRIF Biological Term Annotations

A corneal disease characterized by structural changes within the cornea causing it to thin and change, leading to a protruding conical shape. (Human Disease Ontology, DOID_10126)

Set type: biological term
Association: gene-biological term associations from literature-supported statements describing functions of genes
Measurement: association by literature curation

Genes (50):
- ADH1B (alcohol dehydrogenase 1B (class I), beta polypeptide)
- AIPL1 (AIP like 1 HSP90 co-chaperone)
- AQP5 (aquaporin 5)
- CAST (calpastatin)
- CLC (Charcot-Leyden crystal galectin)
- COL4A1 (collagen type IV alpha 1 chain)
- COL4A2 (collagen type IV alpha 2 chain)
- COL4A3 (collagen type IV alpha 3 chain)
- COL4A4 (collagen type IV alpha 4 chain)
- COL5A1 (collagen type V alpha 1 chain)
- COL8A1 (collagen type VIII alpha 1 chain)
- COL8A2 (collagen type VIII alpha 2 chain)
- CRB1 (crumbs cell polarity complex component 1)
- DSG3 (desmoglein 3)
- ELN (elastin)
- EMP3 (epithelial membrane protein 3 (MAM blood group))
- FASLG (Fas ligand)
- FLG (filaggrin)
- FNDC3B (fibronectin type III domain containing 3B)
- FOXO1 (forkhead box O1)
- HGF (hepatocyte growth factor)
- IL1A (interleukin 1 alpha)
- IL1B (interleukin 1 beta)
- IL1RN (interleukin 1 receptor antagonist)
- ITGB1 (integrin subunit beta 1)
- KLF6 (KLF transcription factor 6)
- LIMK1 (LIM domain kinase 1)
- MAP1LC3A (microtubule associated protein 1 light chain 3 alpha)
- MIR184 (microRNA 184)
- MME (membrane metalloendopeptidase)
- MMP2 (matrix metallopeptidase 2)
- NGFR (nerve growth factor receptor)
- NTRK1 (neurotrophic receptor tyrosine kinase 1)
- RAB3GAP1 (RAB3 GTPase activating protein catalytic subunit 1)
- RAD51 (RAD51 recombinase)
- S100A2 (S100 calcium binding protein A2)
- SFRP1 (secreted frizzled related protein 1)
- SLC4A11 (solute carrier family 4 member 11)
- SLPI (secretory leukocyte peptidase inhibitor)
- SOD1 (superoxide dismutase 1)
- SOD3 (superoxide dismutase 3)
- SP1 (Sp1 transcription factor)
- SPARC (secreted protein acidic and cysteine rich)
- TF (transferrin)
- TGFB1 (transforming growth factor beta 1)
- TGFB2 (transforming growth factor beta 2)
- TGFBI (transforming growth factor beta induced)
- VSX1 (visual system homeobox 1)
- ZEB1 (zinc finger E-box binding homeobox 1)
- ZNF469 (zinc finger protein 469)
